Organism: Mus musculus
Source: Enrichr library TRANSFAC and JASPAR PWMs
Set type: genes with a predicted binding motif of a transcription factor near the promoter
Resource: http://jaspar.genereg.net/html/DOWNLOAD/

Genes (72):
Septin11, 2310061I04Rik, AI848100, Aldob, BC005764, Bglap, Bglap2, Bicc1, Ca6, Cacna1g, Cdadc1, Cdk2ap1, Cfap45, Chmp2b, Cimip4, Cisd1, Cited4, Cntrl, Col18a1, Cyc1, Ergic1, Fabp1, Fancf, Fibin, Fnip2,
Galnt7, Gm1604b, Gpx3, Hebp2, Hoxb3, Hyal1, Il25, Ints1, Ipmk, Isg20, Kcnj15, Kif1a, Lair1, Lmnb1, Lsp1, Nae1, Nfatc2, Nkain4, Oprk1, Or4a69, Or8a1, Pcdh20, Pdcl2, Pdpk1, Plod3,
Popdc3, Prdx6, Prlh, Prr15l, Rasl2-9, Cck, Rnf19a, Rps27l, Sec31a, Rfc1, Smarcd2, Smpdl3a, Stam2, Stx1b, Susd3, Tagln, Tceal7, Tgm2, Trpm1, Ttll3, Zfp777, Zfp788

Set: SMAD3 (mouse)
